Organism: Homo sapiens
Source: GenCC gene-disease validity submissions

Genes (1):
- MC2R (melanocortin 2 receptor): strong (autosomal recessive, Labcorp Genetics (formerly Invitae)) PMID:1970705 PMID:17989225; definitive (autosomal recessive, G2P) PMID:8094489 PMID:8227361; strong (autosomal recessive, PanelApp Australia) PMID:8094489 PMID:8227361

Disease: glucocorticoid deficiency 1
Identifier: MONDO:0024536
